PD094244
Homo sapiens, Probes & Drugs

Targets (5):
- HTR2B (5-hydroxytryptamine receptor 2B): biochemical pActivity 7.89
- HTR2A (5-hydroxytryptamine receptor 2A): cellular pActivity 8.39
- SLC6A3 (solute carrier family 6 member 3): biochemical pActivity 6.32
- SLC6A4 (solute carrier family 6 member 4): biochemical pActivity 7.72
- TRPM8 (transient receptor potential cation channel subfamily M member 8): cellular pActivity 4.58
